Disease: Marinesco-Sjogren syndrome
Species: Danio rerio
Database: Alliance of Genome Resources disease annotations
Description: A syndrome characterized by congenital cataracts, cerebellar ataxia, progressive muscle weakness due to myopathy, and delayed psychomotor development.
Identifier: DOID:0080195
Synonyms: Garland-Moorhouse syndrome; hereditary oligophrenic cerebello-lental degeneration; Marinesco-Garland syndrome; Marinesco Sjogren Garland syndrome; Marinesco-Sjogren-like syndrome (MSLS); Marinesco Sjogren syndrome hypergonadotrophic hypogonadism
Parent terms: is a autosomal recessive cerebellar ataxia; is a muscular disease; is a intellectual disability; is a syndrome; is a cataract
Evidence codes: IEA electronic annotation; TAS traceable author statement

Associated genes (1):
- sil1 (SIL1 nucleotide exchange factor): implicated, TAS PMID:27792754 | implicated via orthology, IEA based on SIL1 (Sce)
